# EIF2AK4

Organism: Homo sapiens
Source: Harmonizome dataset Pathway Commons Protein-Protein Interactions
Set type: interacting protein
Association: protein-protein associations from low-throughput or high-throughput protein-protein interaction data
Measurement: association by data aggregation

eukaryotic translation initiation factor 2 alpha kinase 4. This gene encodes a member of a family of kinases that phosphorylate the alpha subunit of eukaryotic translation initiation factor-2 (EIF2), resulting in the downregulaton of protein synthesis. The encoded protein responds to amino acid deprivation by binding uncharged transfer RNAs. It may also be activated by glucose deprivation and viral infection. Mutations in this gene have been found in individuals suffering from autosomal recessive pulmonary venoocclusive-disease-2. [provided by RefSeq, Mar 2014] (NCBI Entrez Gene Database, 440275)

Genes (446):
AAK1 AARSD1 ABL1 ABL2 ACOX3 ACTB ACTBL2 ACTC1 ACTG2 ACTN4 ACVR1 ACVR1B ACVR2B ADAM28 ADCK1 ADK AFDN AFF4 ALDH9A1 ALDOA ALPK3 ALYREF ANAPC5 ANAPC7 ANP32A
ANXA2 AP2A1 AP2A2 AP2B1 AP2M1 AP3B2 AP3D1 ARAF ARHGAP17 ARHGAP21 ARHGEF11 ARHGEF12 ARHGEF6 ARPC5L ARR3 ARRB1 ARRB2 ATAD3B ATF2 ATP5F1A ATP5F1B ATP5F1C AURKA AURKB AZI2
BAG2 BCLAF1 BCR BMP2K BMPR1A BOLA2 BRAF BRD3 BRD4 BSN BTK C1QBP C2CD5 CACYBP CAD CALM1 CAMK2B CAMK2D CAMK2G CAMKK2 CAPN1 CAPZA1 CAPZA2 CCNH CCT6A
CDC37 CDK1 CDK12 CDK13 CDK2 CDK3 CDK4 CDK5 CDK7 CDK9 CENPF CFL1 CHUK CLIC1 CLK1 CLNS1A CLTA CLTB COPRS COQ8A CPNE1 CSK CSN2 CSNK1A1 CSNK1A1L
CSNK1D CSNK1E CSNK1G3 CSNK2A1 CSNK2A2 CSNK2B CTNNA1 CTNND1 CTPS1 CTTN CUL5 DBN1 DCD DCK DCTPP1 DDR1 DDX1 DDX3X DDX5 DGKE DGKZ DHX15 DKC1 DMWD DOK1
DOK2 DYNC1H1 DYRK1A EEF1A1 EEF1A2 EEF2 EFTUD2 EIF2AK1 EIF3J EIF4B EPB41L3 EPHA7 EPHB1 EPHB2 EPHB4 ERH ERP44 EWSR1 FASN FBL FER FGFR1 FLNA FRYL FYN
G3BP1 G3BP2 GAK GAPDH GAPVD1 GFPT1 GRAMD1A GSK3A GSK3B GSN H1-1 H1-10 H1-2 H2AC21 H2AX H2BC17 HCK HDAC2 HIPK1 HNRNPA0 HNRNPA1 HNRNPC HNRNPD HNRNPF HNRNPH1
HNRNPH2 HNRNPK HNRNPM HNRNPR HNRNPU HRNR HSP90AB1 HSPA1B HSPA1L HSPA5 HSPA6 HSPA8 HTATSF1 IGF2BP1 ILF3 INPPL1 IQGAP1 JAK1 JAK2 KCNAB1 KIT KPNB1 LBR LEO1 LIMA1
LIMK1 LIMK2 LRP11 LSM14A LYN MAP1B MAP2K2 MAP3K1 MAP3K11 MAP3K14 MAP3K2 MAP3K3 MAP3K4 MAP3K7 MAP4K2 MAP4K5 MAPK1 MAPK10 MAPK14 MAPK3 MAPK6 MAPK9 MARK1 MARK2 MARK3
MARK4 MARS1 MCM3 MELK MLF1 MLF2 MLLT1 MNAT1 MOB1A MYH10 MYH9 MYL6 MYL6B MYO1C MYOCD NAA10 NAP1L1 NCK2 NEK11 NEK9 NKTR NLK NOLC1 NONO NOP10
NOP56 NPM1 NQO2 NSUN2 NTRK1 NUCLEOLIN NUDCD3 P4HB PABPC1 PABPC3 PABPC4 PAK4 PAK5 PDE4A PDE4D PDHA1 PDPK1 PFKFB3 PHKA2 PHLPP1 PHLPP2 PIK3C2A PIP4K2C PJA2 PKM
PKMYT1 PKN1 PKN3 PLK4 POLR1A POLR1B POLR1C POLR1F POLR2E POTEKP PPIA PPM1A PPM1B PPP1R12A PPP1R9B PPP2R1A PRKAA1 PRKAB1 PRKAB2 PRKCA PRKCB PRKCD PRKCQ PRKD2 PRKDC
PRMT1 PRMT5 PRP4K PSMD2 PTBP1 PTK2 PTK2B PTPN18 RAB11FIP5 RAD51AP1 RANGAP1 RBM10 RIPK2 RPA1 RPL11 RPL12 RPL14 RPL15 RPL18 RPL19 RPL21 RPL22 RPL26 RPL28 RPL3
RPL30 RPL31 RPL35 RPL35A RPL36 RPL4 RPL6 RPL7 RPL7A RPLP0 RPLP1 RPLP2 RPN2 RPS13 RPS17 RPS19 RPS3 RPS3A RPS4X RPS6 RPS6KA1 RPS6KA2 RPS6KA3 RPS7 RPS8
S100A9 SACK1A SAG SCYL2 SDC3 SDHA SEC16A SERBP1 SET SF3B1 SF3B2 SF3B3 SFPQ SHC1 SIK2 SIK3 SLK SMAD1 SMAD4 SNRPD1 SNRPD2 SPEG SPIN1 SPIN3 SPINDOC
SPTAN1 SPTBN1 SRC SRPK2 SRRM2 SSB STAT1 STIP1 STK16 STK38 SYK TAB1 TANK TAOK1 TAOK3 TBK1 TBKBP1 TCOF1 TEC TESK2 TGFBR1 THRAP3 TMEM94 TMOD3 TMPO
TMX1 TNFRSF14 TNIK TNK1 TNK2 TRAP1 TRIM28 TRPV4 TTN TUBA1A TUBA1B TUBA1C TUBA3C TUBA4A TUBA8 TUBB2A TUBB3 TUBB4A TUBB4B TYK2 UBA52 UBB UBC UBR5 ULK3
USP12 USP46 VCP VIM VPS35 WDR20 WDR26 WDR48 WDR77 WEE1 XRCC5 XRCC6 YBX1 YBX3 YES1 YWHAB YWHAE YWHAG YWHAH YWHAQ ZRANB2

Link: http://www.ncbi.nlm.nih.gov/gene/440275
